Organism: Mus musculus
Source: miEAA, TransmiR Transcription factors precursor

microRNAs (155):
mmu-mir-101c mmu-mir-106b mmu-mir-1198 mmu-mir-12184 mmu-mir-12191 mmu-mir-12201 mmu-mir-125b-2 mmu-mir-128-1 mmu-mir-139 mmu-mir-146b mmu-mir-15a mmu-mir-15b mmu-mir-16-1 mmu-mir-16-2 mmu-mir-1668 mmu-mir-1839 mmu-mir-1843a mmu-mir-1892 mmu-mir-1894 mmu-mir-1938 mmu-mir-1942 mmu-mir-1955 mmu-mir-1962 mmu-mir-1982 mmu-mir-219a-1
mmu-mir-223 mmu-mir-23b mmu-mir-24-1 mmu-mir-25 mmu-mir-26a-1 mmu-mir-27b mmu-mir-2861 mmu-mir-290b mmu-mir-292b mmu-mir-3057 mmu-mir-3058 mmu-mir-3062 mmu-mir-3064 mmu-mir-3084-1 mmu-mir-3084-2 mmu-mir-3108 mmu-mir-324 mmu-mir-330 mmu-mir-345 mmu-mir-3473d mmu-mir-3473e mmu-mir-3547 mmu-mir-3960 mmu-mir-3971 mmu-mir-491
mmu-mir-497b mmu-mir-5101 mmu-mir-5113 mmu-mir-5116 mmu-mir-5123 mmu-mir-5125 mmu-mir-5130 mmu-mir-5133 mmu-mir-5134 mmu-mir-5135 mmu-mir-5618 mmu-mir-5623 mmu-mir-5627 mmu-mir-6236 mmu-mir-6345 mmu-mir-6367 mmu-mir-6371 mmu-mir-6541 mmu-mir-6546 mmu-mir-6897 mmu-mir-6902 mmu-mir-6907 mmu-mir-6910 mmu-mir-6916 mmu-mir-6919
mmu-mir-6921 mmu-mir-6922 mmu-mir-6924 mmu-mir-6928 mmu-mir-6933 mmu-mir-6939 mmu-mir-6944 mmu-mir-6945 mmu-mir-6946 mmu-mir-6947 mmu-mir-695 mmu-mir-6950 mmu-mir-6951 mmu-mir-6952 mmu-mir-6954 mmu-mir-6956 mmu-mir-6965 mmu-mir-6966 mmu-mir-6967-1 mmu-mir-6967-2 mmu-mir-6973a mmu-mir-6975 mmu-mir-6978 mmu-mir-6980 mmu-mir-6981
mmu-mir-6987 mmu-mir-6989 mmu-mir-6990 mmu-mir-6994 mmu-mir-6999 mmu-mir-7001 mmu-mir-7006 mmu-mir-7008 mmu-mir-7011 mmu-mir-702 mmu-mir-7024 mmu-mir-7026 mmu-mir-7027 mmu-mir-7032 mmu-mir-7042 mmu-mir-7047 mmu-mir-7048 mmu-mir-705 mmu-mir-7052 mmu-mir-7053 mmu-mir-7054 mmu-mir-7059 mmu-mir-7064 mmu-mir-7067 mmu-mir-707
mmu-mir-7073 mmu-mir-7077 mmu-mir-7078 mmu-mir-7085 mmu-mir-7087 mmu-mir-7089 mmu-mir-709 mmu-mir-7115 mmu-mir-719 mmu-mir-7212 mmu-mir-7219 mmu-mir-7235 mmu-mir-760 mmu-mir-761 mmu-mir-7672 mmu-mir-7676-1 mmu-mir-7676-2 mmu-mir-7678 mmu-mir-7682 mmu-mir-7687 mmu-mir-8094 mmu-mir-8096 mmu-mir-8097 mmu-mir-8098 mmu-mir-8101
mmu-mir-8106 mmu-mir-8116 mmu-mir-8120 mmu-mir-877 mmu-mir-93

microRNA set: Cebpe
